Organism: Homo sapiens
Source: Harmonizome dataset Sanger Dependency Map Cancer Cell Line Proteomics
Set type: cell line
Association: gene-cell line associations by differential expression of genes across cell lines
Measurement: protein expression by mass spectrometry

Higher abundance (98):
- SMS (spermine synthase)
- PCP4 (Purkinje cell protein 4)
- RPA1 (replication protein A1)
- NCAPH2 (non-SMC condensin II complex subunit H2)
- ZNF384 (zinc finger protein 384)
- HDAC2 (histone deacetylase 2)
- TUBB2B (tubulin beta 2B class IIb)
- SF3B3 (splicing factor 3b subunit 3)
- STMN1 (stathmin 1)
- LOC105377500
- LSM14B (LSM family member 14B)
- SPIN1 (spindlin 1)
- CDYL (chromodomain Y like)
- NIPBL (NIPBL cohesin loading factor)
- DCAF7 (DDB1 and CUL4 associated factor 7)
- WDR5 (WD repeat domain 5)
- BUD31 (BUD31 spliceosome associated protein)
- RBBP5 (RB binding protein 5, histone lysine methyltransferase complex subunit)
- CENPC (centromere protein C)
- ACAP2 (ArfGAP with coiled-coil, ankyrin repeat and PH domains 2)
- DUSP23 (dual specificity phosphatase 23)
- DEK (DEK proto-oncogene)
- PEX5 (peroxisomal biogenesis factor 5)
- C12orf57 (chromosome 12 open reading frame 57)
- DDB1 (damage specific DNA binding protein 1)
- GLCE (glucuronic acid epimerase)
- CDKN2D (cyclin dependent kinase inhibitor 2D)
- WDR70 (WD repeat domain 70)
- CIRBP (cold inducible RNA binding protein)
- SRSF1 (serine and arginine rich splicing factor 1)
- TARDBP (TAR DNA binding protein)
- ARL2BP (ARF like GTPase 2 binding protein)
- STXBP1 (syntaxin binding protein 1)
- ASH2L (ASH2 like, histone lysine methyltransferase complex subunit)
- ACTL6A (actin like 6A)
- RNF168 (ring finger protein 168)
- VEZF1 (vascular endothelial zinc finger 1)
- DYNLL1 (dynein light chain LC8-type 1)
- GDI1 (GDP dissociation inhibitor 1)
- OXCT1 (3-oxoacid CoA-transferase 1)
- PRKAA2 (protein kinase AMP-activated catalytic subunit alpha 2)
- BIRC5 (baculoviral IAP repeat containing 5)
- HNRNPK (heterogeneous nuclear ribonucleoprotein K)
- PBRM1 (polybromo 1)
- PTMS (parathymosin)
- KIFC1 (kinesin family member C1)
- RCC2 (regulator of chromosome condensation 2)
- HNRNPDL (heterogeneous nuclear ribonucleoprotein D like)
- ALYREF (Aly/REF export factor)
- HMGN2 (high mobility group nucleosomal binding domain 2)
- GNB1 (G protein subunit beta 1)
- RAVER1 (ribonucleoprotein, PTB binding 1)
- SRSF3 (serine and arginine rich splicing factor 3)
- TRA2B (transformer 2 beta homolog)
- ZNF292 (zinc finger protein 292)
- DDX39B (DExD-box helicase 39B)
- SRSF4 (serine and arginine rich splicing factor 4)
- DLG3 (discs large MAGUK scaffold protein 3)
- ABAT (4-aminobutyrate aminotransferase)
- RING1 (ring finger protein 1)
- MBTD1 (mbt domain containing 1)
- NCOA5 (nuclear receptor coactivator 5)
- MEAF6 (MYST/Esa1 associated factor 6)
- FGD3 (FYVE, RhoGEF and PH domain containing 3)
- TIA1 (TIA1 cytotoxic granule associated RNA binding protein)
- FXR2 (FMR1 autosomal homolog 2)
- KHDRBS1 (KH RNA binding domain containing, signal transduction associated 1)
- AFF2 (ALF transcription elongation factor 2)
- IFT27 (intraflagellar transport 27)
- CMBL (carboxymethylenebutenolidase homolog)
- HAGH (hydroxyacylglutathione hydrolase)
- CBX1 (chromobox 1)
- PIN1 (peptidylprolyl cis/trans isomerase, NIMA-interacting 1)
- CDC34 (cell division cycle 34, ubiquitin conjugating enzyme)
- ZNF706 (zinc finger protein 706)
- KLC2 (kinesin light chain 2)
- RAD51AP1 (RAD51 associated protein 1)
- CENPV (centromere protein V)
- IFT25 (intraflagellar transport 25)
- ZNF428 (zinc finger protein 428)
- CNTRL (centriolin)
- SRSF7 (serine and arginine rich splicing factor 7)
- NCBP2 (nuclear cap binding protein subunit 2)
- NFYC (nuclear transcription factor Y subunit gamma)
- ENO2 (enolase 2)
- TERF2IP (TERF2 interacting protein)
- PAIP1 (poly(A) binding protein interacting protein 1)
- CTCF (CCCTC-binding factor)
- CD300E (CD300e molecule)
- PDCL (phosducin like)
- PHIP (PHIP subunit of CUL4-Ring ligase complex)
- UBE2T (ubiquitin conjugating enzyme E2 T)
- PTBP1 (polypyrimidine tract binding protein 1)
- LIG3 (DNA ligase 3)
- HNRNPR (heterogeneous nuclear ribonucleoprotein R)
- ENY2 (ENY2 transcription and export complex 2 subunit)
- PRR36 (proline rich 36)
- TAGLN3 (transgelin 3)

Lower abundance (99):
- RPS19P3 (ribosomal protein S19 pseudogene 3)
- PLIN3 (perilipin 3)
- HLA-C (major histocompatibility complex, class I, C)
- ARPC1B (actin related protein 2/3 complex subunit 1B)
- TRIM4 (tripartite motif containing 4)
- COMTD1 (catechol-O-methyltransferase domain containing 1)
- FKBP9 (FKBP prolyl isomerase 9)
- PPIB (peptidylprolyl isomerase B)
- FLII (FLII actin remodeling protein)
- BAG2 (BAG cochaperone 2)
- VAV2 (vav guanine nucleotide exchange factor 2)
- SLC1A5 (solute carrier family 1 member 5)
- OCIAD1 (OCIA domain containing 1)
- GNG12 (G protein subunit gamma 12)
- STT3A (STT3 oligosaccharyltransferase complex catalytic subunit A)
- RSL1D1 (ribosomal L1 domain containing 1)
- DHRS1 (dehydrogenase/reductase 1)
- FPGS (folylpolyglutamate synthase)
- ASCC3 (activating signal cointegrator 1 complex subunit 3)
- TMOD3 (tropomodulin 3)
- SLC25A5 (solute carrier family 25 member 5)
- LETM1 (leucine zipper and EF-hand containing transmembrane protein 1)
- NOL10 (nucleolar protein 10)
- ANKRD44 (ankyrin repeat domain 44)
- LOC105376613 (uncharacterized LOC105376613)
- MAF1 (MAF1 negative regulator of RNA polymerase III)
- PRKRIP1 (PRKR interacting protein 1)
- RSL24D1 (ribosomal L24 domain containing 1)
- EHHADH (enoyl-CoA hydratase and 3-hydroxyacyl CoA dehydrogenase)
- CD151 (CD151 molecule (Raph blood group))
- CAST (calpastatin)
- AHNAK (AHNAK nucleoprotein)
- GMPR (guanosine monophosphate reductase)
- DENND5B (DENN domain containing 5B)
- LAMP2 (lysosome associated membrane protein 2)
- NES (nestin)
- NKRF (NFKB repressing factor)
- TAOK3 (TAO kinase 3)
- M6PR (mannose-6-phosphate receptor, cation dependent)
- POMP (proteasome maturation protein)
- TUBA4A (tubulin alpha 4a)
- RPL18 (ribosomal protein L18)
- CTSA (cathepsin A)
- CD44 (CD44 molecule (IN blood group))
- TXN2 (thioredoxin 2)
- TFAP4 (transcription factor AP-4)
- SLC35B2 (solute carrier family 35 member B2)
- HEXIM1 (HEXIM P-TEFb complex subunit 1)
- ZNF622 (zinc finger protein 622)
- CD99 (CD99 molecule (Xg blood group))
- NME3 (NME/NM23 nucleoside diphosphate kinase 3)
- SH2D4A (SH2 domain containing 4A)
- EPS8 (EGFR pathway substrate 8, signaling adaptor)
- HERC4 (HECT and RLD domain containing E3 ubiquitin protein ligase 4)
- DNPEP (aspartyl aminopeptidase)
- AHSG (alpha 2-HS glycoprotein)
- S100A6 (S100 calcium binding protein A6)
- PAX8 (paired box 8)
- NPM3 (nucleophosmin/nucleoplasmin 3)
- VDAC1 (voltage dependent anion channel 1)
- SRPRB (SRP receptor subunit beta)
- NAGLU (N-acetyl-alpha-glucosaminidase)
- HACD3 (3-hydroxyacyl-CoA dehydratase 3)
- LGALS1 (galectin 1)
- RALB (RAS like proto-oncogene B)
- NOP14 (NOP14 nucleolar protein)
- RHOG (ras homolog family member G)
- SUCLG2 (succinate-CoA ligase GDP-forming subunit beta)
- PDIA3 (protein disulfide isomerase family A member 3)
- SNAP23 (synaptosome associated protein 23)
- SNORA49 (small nucleolar RNA, H/ACA box 49)
- HLA-F (major histocompatibility complex, class I, F)
- VAMP7 (vesicle associated membrane protein 7)
- MZB1 (marginal zone B and B1 cell specific protein)
- TUFM (Tu translation elongation factor, mitochondrial)
- AP1S2 (adaptor related protein complex 1 subunit sigma 2)
- ADPGK (ADP dependent glucokinase)
- DNAAF5 (dynein axonemal assembly factor 5)
- ABHD6 (abhydrolase domain containing 6, acylglycerol lipase)
- B4GALT5 (beta-1,4-galactosyltransferase 5)
- PACS1 (phosphofurin acidic cluster sorting protein 1)
- RPL13A (ribosomal protein L13a)
- MYOZ2 (myozenin 2)
- RPL6 (ribosomal protein L6)
- SIRPA (signal regulatory protein alpha)
- GRPEL1 (GrpE like 1, mitochondrial)
- ABCB10 (ATP binding cassette subfamily B member 10)
- RRP12 (ribosomal RNA processing 12 homolog)
- RPL13 (ribosomal protein L13)
- MRPL40 (mitochondrial ribosomal protein L40)
- EPB41L2 (erythrocyte membrane protein band 4.1 like 2)
- RPL27A (ribosomal protein L27a)
- CGREF1 (cell growth regulator with EF-hand domain 1)
- PARN (poly(A)-specific ribonuclease)
- IRS4 (insulin receptor substrate 4)
- CAMKK2 (calcium/calmodulin dependent protein kinase kinase 2)
- ERMP1 (endoplasmic reticulum metallopeptidase 1)
- HJURP (Holliday junction recognition protein)
- GRAMD1C (GRAM domain containing 1C)

Set: NCI-H64
Link: https://cellmodelpassports.sanger.ac.uk/passports/SIDM01126
